# tRNA-specific adenosine-34 deaminase activity

Organism: Macaca mulatta
Source: Gene Ontology annotations
Aspect: molecular function
Evidence codes: IBA biological aspect of ancestor; IEA electronic annotation

Catalysis of the reaction: adenosine34 in tRNA + H2O + H+ = inosine34 in tRNA + NH4+.

Genes annotated directly (1):
- ADAT2 (adenosine deaminase tRNA specific 2): enables, IBA; IEA

Identifier: GO:0052717
Synonyms: tRNA(Ala)-A34 deaminase activity
Parent terms: is a tRNA-specific adenosine deaminase activity
